stem cell fusome
Drosophila melanogaster, FlyBase phenotype annotations (phenotypic class, or the anatomical structure affected)

Fusome of the germline stem cell, found in the anterior region.

Identifier: FBbt:00005403
Parent terms: is a fusome; part of germline stem cell

Genes whose perturbation gives this phenotype (3):
- bgcn (benign gonial cell neoplasm): bgcn<QS2> PMID:16616121
- Rab11 (Rab11): Rab11<ΔFRT> (somatic clone) PMID:17715175
- bam (bag of marbles): bam<Δ86> PMID:15927177
